Organism: Rattus norvegicus
Source: Alliance of Genome Resources disease annotations
Evidence codes: IEA electronic annotation

Associated genes (2):
- Mdfic (MyoD family inhibitor domain containing): implicated via orthology, IEA based on Mdfic (Mmu)
- Ephb4 (EPH receptor B4): implicated via orthology, IEA based on EPHB4 (Hsa)

Disease: central conducting lymphatic anomaly
A lymphatic system disease that is characterized by dysfunction of the thoracic duct or cisterna chyli, leading to a retrograde flux of lymphatic fluid or abnormal drainage of lymphatic fluid and that has material basis in heterozygous mutation in the EPHB4 gene on chromosome 7q22.
Identifier: DOID:0081030
Synonyms: central conduction lymphatic anomaly; HFASD; LMPHM7; lymphatic malformation 7; nonimmune hydrops fetalis and/or atrial septal defect
Parent terms: is a hereditary lymphedema; is a autosomal dominant disease; is a atrial heart septal defect; is a Hydrops Fetalis
